Organism: Homo sapiens
Source: Harmonizome dataset GO Biological Process Annotations 2015
Set type: biological process

Genes (18):
HIF1A SRGN SOX9 CCL3 PTK2B GAS6 STATH BCOR LTBP3 MEPE FGF23 AHSG NFE2 GATA1 ECM1 ASPN GREM1 CCR1

Gene set: negative regulation of biomineral tissue development
Any process that stops, prevents, or reduces the frequency, rate or extent of biomineral tissue development, the formation of hard tissues that consist mainly of inorganic compounds. (Gene Ontology, GO_0070168)
Link: http://amigo.geneontology.org/amigo/term/GO:0070168
